Organism: Homo sapiens
Source: Harmonizome dataset Roadmap Epigenomics Cell and Tissue Gene Expression Profiles
Set type: cell type or tissue
Association: gene-cell type or tissue associations by differential expression of gene across cell types and tissues
Measurement: gene expression by RNA-seq

High expression (503):
MUC12, NOXO1, SELENBP1, NANS, SIRT6, KCTD5, AHCYL2, CASP7, LETM1, TLCD2, HSD11B2, DUOX2, SDCBP2, TMEM54, PDE9A, ETHE1, EPHA10, CLDN23, PRR5L, SQOR, GDPD3, ANO7, RGP1, BEST4, TRPM4,
DNM2, CNNM4, ITM2C, GSKIP, COXFA4L3, CMAS, GRAMD4, CES3, BCL10, LPCAT4, SLC37A1, LGALS4, ZBTB7B, CEACAM1, SACK1E, FOXD2, PYY, SPDEF, PLS1, AIFM3, CANT1, GIPC1, HK2, SLC25A5, TST,
SLC50A1, BIK, CLN3, BAK1, ABHD17C, TSPAN1, GNE, APOBR, INF2, VPREB3, PACSIN2, TRPM6, BCL2L15, PRR13, STRA13, CHMP1A, TPMT, SHROOM3, RAPGEFL1, FCGBP, WWP2, SECTM1, SLC67A1-AS, CCL28, C9orf152,
CAPN8, GMDS, MAVS, SGK2, PLEKHJ1, SLC26A2, GSDMB, PLSCR1, VILL, CC2D1A, ABHD11, GAK, NADK, CLDN7, PEX26, CHST5, SLC44A4, NIBAN3, SLC9A2, POLD4, RSAD2, GSR, TUFM, FUCA1, SH2D6,
AKAP19, PTK6, CLCN2, KIF13B, CMTM4, SRI, ARPC4, PIGZ, CD72, NAT1, LIPH, CHMP4B, CXCL3, RASL11A, LLGL2, TPRN, GPT, MVP, AGPAT2, BANK1, CCDC85C, PRELID2, COX19, CIB1, CALML4,
IHH, PRKAB1, ADTRP, FAM43A, MARK2, ST3GAL4, LEFTY1, ATP8B1, CAPN5, SATB2, SNORC, TNFRSF11A, CD79A, RASD2, NAPRT, MACIR, ACAA2, CDHR1, MTMR11, MLXIP, ABHD3, YBX2, SLC39A7, TNFRSF13C, TNIP1,
AAMP, C1QTNF12, HLA-A, ACSS2, SLC67A1, ECHS1, DGKQ, SLC67A2, TDP2, FAM120A, TAP1, ERP29, PWWP2B, PPARGC1B, ASS1, ADAP1, PRDX5, LGALS9, SLC39A4, SYNGR2, GFER, B4GALNT3, COA3, APOBEC3A, CD79B,
APIP, KIF16B, AXDND1, TPD52, CRACR2B, CPT2, MBOAT1, TNFSF13, ETV7, IL10RB, MROH6, BBC3, DDX60, LZTR1, LGALS3, PPP1R16A, BDH1, GOLGA3, TNFRSF6B, TRANK1, TMC5, TFCP2L1, ACHE, LDHD, MYO1D,
TMEM141, GNA11, TSPAN15, DCTPP1, MYO7B, LINC03040, TTC39A, ISOC2, SLC33A2, ATP1A1, MUC1, LRRC1, IFI27, EFHD2, FAHD1, OSBPL7, NADSYN1, SULT1A2, ZC3H12A, RETSAT, GPR35, TMEM253, TP53I3, RASSF7, SCAMP2,
TMEM236, ST6GALNAC6, PTPN18, C6orf47, PDE4C, AMN, MVD, FER1L6, ARMC7, HIGD1A, TMEM250, ACADS, PLAC8, ELL3, ESRRA, KIAA1671, CDHR2, MXD1, APH1A, SIAE, PLEKHG6, MIER3, CCHCR1, ARHGEF35, STAP2,
HDHD3, PRPH, PADI2, BPNT1, DHRS11, ADIPOR2, DDTL, MGAT4B, CORO1B, BAIAP2L2, LRRC66, CLDN4, CEP170B, DAB2IP, GRB2, DQX1, PPP1R11, PIK3C2B, WNK4, PSMB8, CGN, DNAJC5, RALY, SPIRE2, APRT,
POC1B-GALNT4, GALNT4, CPT1A, SP6, NBL1, PKIB, SOWAHD, PSMB9, RSPH1, KCNE3, MLEC, SAMD13, TMEM164, CMPK2, SIRT7, CAPN15, ARHGEF16, CDC42BPG, CASP6, PARM1, CXCL1, NUDT22, NT5C, E2F2, SLC26A6,
HTATIP2, DDT, LAP3, STAT3, TRAFD1, TNFSF12-TNFSF13, PLIN1, ARHGAP27, RRBP1, CRACR2A, FHIP1B, SMG5, EML2, DLG3, PLGRKT, B3GALT4, NT5C3A, RDH13, TNIP2, IL17RE, TRIM56, PLEKHA6, MAP2K2, HDAC1, ST14,
LRRC56, GOLM1, PIM3, SMAGP, TRIM26, SURF6, SLC25A34, SH3BGRL2, DGAT1, ZFYVE27, HLA-DOB, TMEM139, CASP10, MAPK13, SLC23A3, RHPN2, MAPK3, ACOT11, VDR, HMGCL, PSME2, NR3C2, SBNO2, ABR, ASL,
KRTCAP3, TEDC1, PAPSS2, ZZEF1, MST1R, CMBL, ATG4D, SLC35A3, ARHGEF18, ELF3, PLCD3, PLEKHA7, MYL12B, LYPD5, EPCAM, CKMT1A, VASP, TMC4, CCDC88B, PSMB10, FIBCD1, DOK4, CES2, RNF19B, NRARP,
PFKL, CYB561, S100A6, ESPN, LAMTOR4, PLCG2, CTSZ, EPPK1, KLF4, LYPLA2, OAS1, CLUH, TEP1, FARP2, LRRC45, STX10, CYB561D2, SLC12A2, SLC35C1, H2AJ, SYTL2, CNOT12, TYMP, GUCD1, COX8A,
SEMA4B, SF3B5, HLA-B, MAP2K6, CACFD1, COMTD1, ISG15, ENTPD5, SMPD3, ANKDD1B, NCF1, MUC3A, LENG9, MYH11, MKRN1, KRT8, SLC44A3, SHROOM1, DTX3L, FAR2, AKR7A3, C2, SCNN1A, MLX, RNF213,
VAV3, EGLN2, PLPP2, PPFIA3, ZFYVE28, NEURL1B, ZDHHC12, TOR4A, SPHK2, MPND, ARHGAP44, HKDC1, ARFRP1, DAPK2, COX5A, STK11, ISG20, NOP9, MAMDC4, NOXA1, MYB, RHOF, HNRNPUL2, GFPT1, HLA-DMB,
TTC38, CYSTM1, RPIA, APAF1, GFUS, GATC, PYGB, CDKN2B, SCO2, MRPL12, HIBCH, PRKCD, HOOK2, B3GNT7, SLC35D1, HLA-C, CCNYL1, IRF7, PAQR8, OSBPL2, ACTG2, PITPNM1, P2RX5, HPGD, IQCE,
TBC1D22A, B3GNT8, TOR3A, ISY1, DGCR2, SULT1A1, HLA-F, BIRC3, SUCLG2, TNFSF10, DHRS4L2, NLRC5, APPL2, S100A10, FOXP3, ARFIP1, S100P, NPIPB15, SH3BP2, KLF13, ETNK1, GPBP1L1, STARD10, MYO5B, IFI35,
CD163L1, MUC20, KLC4

Low expression (785):
PFN4, HACE1, TRPC1, ARL6, ULK4P3, RRH, CFAP96, SUPT3H, PGBD1, ST7L, MOSPD1, PRH2, ALS2, KCTD6, EFCAB7, ZNF449, PPIL3, ANKRD61, ZSCAN21, DCUN1D4, MNAT1, PSTK, AASDHPPT, C10orf88, PARP2,
GID4, NPHP3, ZNF461, IFT46, KIF3A, KANSL1L, STX2, ERCC4, MAK, ARL13B, TIAM2, KCNE5, ZFP1, ARMCX6, ZNF419, WDR19, ACBD6, DPH6, SPATA7, GPATCH2, KRT10, LRP2BP, ZNF569, STAM, PJVK,
RPP38-DT, UBE3D, LRGUK, NME7, ZNF566, COPS8, TCTN1, ORC3, IQUB, ACAD11, PRR4, BBS9, RLIG1, FER, MICU3, GPHRB, DNAI7, CAVIN4, TBX15, FAM161A, BRMS1L, SEC61A2, BAAT, ARMC2, GPR135,
ZNF84, RHCE, EFHC1, TRIM45, LIN52, ZNF16, ZNF571, ZSCAN5C, ALG1L1P, ZNF222, CLTRN, RAB2B, PRKRA, E2F6, HECTD2, FBXO36, MINDY2, ZNF529, NANOS1, ICA1L, UQCC6, TMEFF1, NUFIP1, PIERCE1, KIAA1328,
WDPCP, ARSK, ODAD1, CDIN1, GNPDA2, TMEM67, WDR35, TCEA2, CCDC88A, AGBL3, ZNF713, LINC03124, CRYZ, SPART-AS1, CCSAP, SKIDA1, FAM234B, CIBAR1, SEC22C, PAAF1, COQ10A, ZNF583, BTRC, ASAP1, DCUN1D2,
CAPRIN2, FAM182B, KIAA1586, EEF1AKMT2, AGAP7P, TBC1D19, C22orf23, C1orf52, MSANTD3-TMEFF1, ZNF10, CAPS2, ERCC8, RNF2, CHST10, CREB5, TMCC2, DCTN4, BTF3L4, AMZ2, ZBTB21, PCNX4, MOB1B, MTHFD2L, RNF115, AHI1,
DUSP14, ZNF30, MEIG1, FAM229B, TECTA, SPART, CFAP418, LZTFL1, RAB40A, DRC8, CNOT4, EXTL2, ASB3, TIGD6, SHLD2P1, IKZF5, ZSCAN9, NR2C1, DGCR6, RCBTB1, HOMER1, TMEM116, CLHC1, DTNB, CFAP57,
ST8SIA5, IMMP2L, MTMR9, TTC21B, ATG12, FBXL2, CCDC81, NKIRAS1, B3GLCT, SLC38A6, THAP9, USP50, POMGNT1, PTPDC1, ZNF674, CEP19, MSANTD2, ZNF133, CFAP251, ZNF582, MLLT10, TCTN2, BDNF, WWC2, KLHL7,
ATP5F1EP2, DNAJC24, ZKSCAN2, DPY19L4, NAA16, NPHP1, SIRT4, FAM227B, FAHD2B, ANKDD1A, ZCCHC4, CSNK2A2, SPIN3, KCNMB3, MPL, ZNF805, ZNF599, ZNF77, PMS1, POLR3F, CSPP1, THAP2, RGPD3, POLN, MAP4K3,
KPNA1, SAXO2, DENND2C, IKZF4, DUS4L, C9orf43, CFAP58, TMEM25, ARMH4, FAM151B, GLMN, BMPR1B, PTPN4, IFT56, TXNRD3, RIMKLB, DNLZ, ZC2HC1A, MORN4, SLC25A14, DAB1, THAP6, KIAA0825, ERCC1, QKI,
DPY19L3, CEP170, RAB11FIP2, MEIOC, ZNF614, CFAP210, NUDT17, USP51, RAD1, KLHL15, GRK4, ZNF329, APLF, ZNF578, ZNF451, WNK3, RNF182, PGBD3, ZNF425, SMIM13, PEX12, LONRF1, DEMA1, ARC, DYNC1LI1,
ALKBH8, PRMT9, TSEN15, TEX30, GAMT, PHF20L1, VPS37D, KATNAL1, CAMSAP2, BNIP3, ANKRD31, MGARP, AP3M2, RP1L1, GRIK1-AS2, DHX57, POLK, MAP6D1, RO60, ANKRD40, ZZZ3, PAPOLG, SHBG, ZMYM1, RP9,
SPIN2A, ANKUB1, LCORL, TMEM237, TMEM81, TRIM33, APOM, KRABD4, CSRNP2, VWA3A, TAF9B, CFAP43, PIP4P2, FAM53C, FAM120C, CFAP161, KLHL35, ZNG1C, MSANTD3, PEMT, ST7, PIH1D2, RAB33B, SLC25A36, DNAAF9,
FRS2, NBPF3, DCAF10, ZNF474, RSPH4A, GPHRA, TCFL5, FTO, PANX2, RILPL1, RMP64, FNTA, SNAPC1, TBCEL, RSPH14, RWDD2A, ZNF597, PAIP1, ELP4, RGS9BP, CLASP2, CCT6B, ATP6V1B1, AGK, MDH1B,
CPLANE1, ZMYM4, ZNF680, GZF1, MROH8, GPR156, DNAJC18, FHIP2A, GXYLT1, HYCC1, CFAP46, ADO, DRC1, POLI, PRKAB2, HSF2, KYAT1, CNIH3, MED17, RPP30, ZNF543, CYSRT1, RIBC1, TAS2R14, ZNF304,
NFXL1, PHAF1, SLC13A5, SRPK2, GPRASP3, PPP4R4, SSC4D, TMEM232, STAG3L4, LRRIQ3, NT5C3B, HSPA1L, PEX3, CCDC148, TLCD5, CFAP61, DDHD2, RGS20, DPF1, KBTBD7, GAPVD1, MYL11, CLDND1, SLC12A5, TUBGCP5,
HSPBAP1, ZNF280C, C2orf66, SAMTOR, YAF2, BGLAP, SLC35E3, MISO1, ZNF615, CIART, ZFP28, NT5M, ZNF565, USP13, OXTR, SHPRH, PHC1, SPIRE1, ZNF175, ZNF275, CCDC66, C12orf60, ARHGEF33, ANKRD46, HSDL1,
ZDBF2, ZNF527, ATRN, ANGEL2, RFESD, MOSPD2, SLC2A12, SLC36A4, DENND5A, ODAD3, DUSP12, PALS2, USP46, MAP3K7, ETNK2, ETFBKMT, SLC35G2, YY2, ELMO2, ANKRD6, ALG9, KLC3, MTR, GLT8D1, ADAM32,
TM4SF19, ZNF555, TEX14, NAA25, C5orf24, MANEA, STXBP4, ABI2, ZFR, SRRD, LCA5L, PIAS3, CFAP69, MED21, EFCAB6, VIRMA, RUFY2, CDKL5, GTF2I, COMMD9, SEC31A, DCAF4L1, DYNC2H1, ZKSCAN3, CITED1,
ZNF416, HOMER2, KLHL10, C6orf163, HBG2, ZNG1F, OBSCN-AS1, PI4K2A, DSTYK, IFT25, DORIP1, DEGS1, CDK17, MED12L, TRIM23, IL1RAP, TSTD2, IQCH, TRDMT1, STKLD1, AURKC, ELP2, TPTE, WDFY2, CASTOR2,
LIPT1, ZNF782, SUPT7L, KTN1-AS1, GRHL1, RDX, GNAS, MTPAP, AP4S1, SPMIP8, TMEM182, PPIL6, HEATR4, TTC5, SLIRP-OT1, DIMT1, FXR1, SLC9B2, ANKRD26, DTWD1, NAF1, RNF217, RIC8B, TMEM178A, VWCE,
SLC38A9, ZNF174, PRDM11, LMLN, INTS6, ERGIC2, ATP6V1E2, TEKT3, EDARADD, PRPF40B, CA5B, SGTB, PRG2, ZNF473, GSDME, RADX, ZC3H6, TSNAXIP1, ZNF567, THUMPD2, LRRC39, PAQR7, CPS1, BBS4, TBC1D32,
CCDC157, NANOS3, ATMIN, UGGT2, TBKBP1, ETAA1, SAMD8, BBX, RHOT1, BICD1, ZFP30, SLC22A14, NIPA1, SLC13A3, DDX55, PAQR3, GAS2, ZNF19, VMA21, DRC9, ZNF74, OSGEPL1, HABP4, OSBPL9, ZNF496,
TAF1L, CFAP53, MBD5, NUP35, ANAPC10, COMMD2, MARK3, RYK, DHDH, FOXO6, SLC71A3P, CEP97, NUDT3, CRY1, GPR137C, G2E3, C8orf58, ZNF547, ZFP37, TMTC3, DZANK1, CBARP, POT1, ZNF26, ZBED8,
RBM4B, C17orf67, DYRK3, SIX4, ARL14EP, SUPT20H, CAMKMT, LETM2, TMEM121B, LNP1, RBM44, SRSF10, GCFC2, C17orf100, ZNF260, IMMP1L, FKBP14, ELF2, C16orf46, TMPRSS5, ZNF365, LY6K, ERICH6, MSANTD4, ZBTB39,
TMEM17, CRYGS, IRAK1BP1, BPHL, EPOR, OTUD6B, ZFYVE16, ZCWPW2, CCNB3, LRRC69, CHORDC1, RBPJ, RXYLT1, REPS1, LDOC1, RBM48, ASCC1, FAM217B, STK3, BBS5, UBA5, LCA5, NUP58, DET1, MAD2L2,
ZBTB9, KIAA1958, LRIT3, TRIM16L, C6orf52, RBM22, MYNN, MCOLN3, IFT22, AASDH, EXOC6B, C12orf76, FZD9, L3HYPDH, ZNF250, DSEL, SAMD15, BPGM, SETMAR, PRMT3, MKRN2, ZBED8L, DLEU2L, NT5C1B-RDH14, ZNF596,
NUDT6, NDUFAF7, AS3MT, MFAP3L, GOLGA7, KBTBD3, DNAH11, TOGARAM1, LANCL1, ZNF177, EFHB, RICTOR, PDCD7, YTHDF1, TMEM150A, CHSY1, CDKAL1, UBQLN2, SCML2, SYCE2, IL17D, BBS2, DPF2, BAMBI, DYM,
GEMIN8, DDHD1, TIAL1, C2orf42, MYO15A, TMEM185A, MAPK8, P3H1, CATSPERE, ZNF510, RPGRIP1L, NXPH4, TRIM24, TEX10, DNAH12, CEP290, PKD2, ZFP82, PRSS53, VPS37A, CFAP97, TSPEAR-AS2, PACRGL, LRCH3, FBXO21,
NAA30, KRIT1, TBCK, BAG4, ZNF778, EIF2B4, CNOT7, ARL8A, ZNF639, NEK10, ZNF90, TUBG2, SYCP2, LRRC46, HIPK4, FBXW11, ABHD4, LRRC40, METTL6, WBP4, KIAA1191, MBLAC2, SPX, ZNF17, ZNF283,
TMEM39A, PGAP1, NHLRC2, SPEF1, FNTB, RAB6C, TADA1, SLC41A1, RINT1, SLC4A1AP, IFT81, ZBTB49, NUBPL, SLC35B4, FAM133B, GTF3C3, TBCCD1, ZBTB35, RGPD4, ULK2, EEF1AKMT1, C1orf50, MINAR1, KCTD1, CCNP,
FNDC5, ZNF354B, PORCN, ROPN1L, TNKS, ZDHHC17, GRM2, ZNF585A, FBXO42, CACNB4

Gene set: Sigmoid_Colon
The S-shaped part of the colon which lies in the pelvis, extending from the pelvic brim to the third segment of the sacrum, and continuous above with the descending (or iliac) colon and below with the rectum. (BRENDA Tissue and Enzyme Source Ontology, BTO_0000645)
